# hypoblast development

Organism: Danio rerio
Source: Gene Ontology annotations
Aspect: biological process
Evidence codes: IMP mutant phenotype

The process whose specific outcome is the progression of the hypoblast over time, from its formation to the mature structure. The hypoblast is a tissue formed from the inner cell mass that lies beneath the epiblast.

Genes annotated directly (1):
- tdgf1 (teratocarcinoma-derived growth factor 1): acts upstream of or within, IMP PMID:14499649

Identifier: GO:0090008
Parent terms: is a tissue development; is a animal gross anatomical part developmental process
